Organism: Homo sapiens
Source: Enrichr library IDG Drug Targets 2022
Set type: protein targets of a drug or compound
Resource: https://drugcentral.org/

Genes (18):
GABBR2, GABRA1, GABRA2, GABRA3, GABRA4, GABRA5, GABRA6, GABRB1, GABRB2, GABRB3, GABRD, GABRE, GABRG1, GABRG2, GABRG3, GABRP, GABRQ, GABRR2

Gene list: Nordazepam
